formation of cytoplasmic translation initiation complex
Xenopus laevis, Gene Ontology annotations

Joining of the large ribosomal subunit with the translation preinitiation complex, with release of IF2/eIF2 and IF3/eIF3 or IF5B/eIF5B. This leaves the functional ribosome at the AUG, with the methionyl/formyl-methionyl-tRNA positioned at the P site.

Identifier: GO:0001732
Synonyms: cytoplasmic translation initiation complex assembly
Parent terms: is a protein-RNA complex assembly; part of cytoplasmic translational initiation
Aspect: biological process
Evidence codes: IEA electronic annotation; ISS sequence or structural similarity

Genes annotated directly (1):
- eif3a.S (eukaryotic translation initiation factor 3 subunit A S homeolog): acts upstream of or within, ISS; IEA

Genes annotated directly: acts upstream of or within, IEA (23):
- eif3a.L (eukaryotic translation initiation factor 3 subunit A L homeolog)
- eif3b.L (eukaryotic translation initiation factor 3 subunit B L homeolog)
- eif3b.S (eukaryotic translation initiation factor 3 subunit B S homeolog)
- eif3c.L (eukaryotic translation initiation factor 3 subunit C L homeolog)
- eif3c.S (eukaryotic translation initiation factor 3 subunit C S homeolog)
- eif3d.S (eukaryotic translation initiation factor 3 subunit D S homeolog)
- eif3e.L (eukaryotic translation initiation factor 3 subunit E L homeolog)
- eif3e.S (eukaryotic translation initiation factor 3 subunit E S homeolog)
- eif3f.S (eukaryotic translation initiation factor 3 subunit F S homeolog)
- eif3g.L (eukaryotic translation initiation factor 3 subunit G L homeolog)
- eif3g.S (eukaryotic translation initiation factor 3 subunit G S homeolog)
- eif3h.L (eukaryotic translation initiation factor 3 subunit H L homeolog)
- eif3h.S (eukaryotic translation initiation factor 3 subunit H S homeolog)
- eif3i.L (eukaryotic translation initiation factor 3 subunit I L homeolog)
- eif3i.S (eukaryotic translation initiation factor 3 subunit I S homeolog)
- eif3j.L (eukaryotic translation initiation factor 3 subunit J L homeolog)
- eif3j.S (eukaryotic translation initiation factor 3 subunit J S homeolog)
- eif3k.L (eukaryotic translation initiation factor 3 subunit K L homeolog)
- eif3k.S (eukaryotic translation initiation factor 3 subunit K S homeolog)
- eif3l.L (eukaryotic translation initiation factor 3 subunit L L homeolog)
- eif3l.S (eukaryotic translation initiation factor 3 subunit L S homeolog)
- eif3m.L (eukaryotic translation initiation factor 3 subunit M L homeolog)
- eif3m.S (eukaryotic translation initiation factor 3 subunit M S homeolog)
